# NONHSAG013368

Organism: Homo sapiens
Source: miEAA, NPInter mature

microRNAs (3):
- hsa-miR-29a-5p
- hsa-miR-29b-2-5p
- hsa-miR-6835-3p
